Organism: Mus musculus
Source: Gene Ontology annotations
Aspect: biological process
Evidence codes: IEA electronic annotation; IMP mutant phenotype; ISO sequence orthology; ISS sequence or structural similarity

Genes annotated directly (5):
- Cdh2 (cadherin 2): involved in, IMP (occurs in neuron) PMID:20534458
- Slc30a1 (solute carrier family 30 (zinc transporter), member 1): involved in, ISO; IEA
- Cript (cysteine-rich PDZ-binding protein): involved in, ISS; ISO
- Zmynd8 (zinc finger, MYND-type containing 8): involved in, ISO
- Dbn1 (drebrin 1): involved in, ISO

GO term: regulation of postsynaptic density protein 95 clustering
Any process that modulates the frequency, rate or extent of postsynaptic density protein 95 clustering.
Identifier: GO:1902897
Synonyms: regulation of Dlg4 clustering; regulation of post-synaptic density protein 95 clustering; regulation of PSD-95 clustering
Parent terms: is a regulation of protein localization to membrane; is a regulation of postsynaptic density organization
Regulates: regulates postsynaptic density protein 95 clustering
